Organism: Homo sapiens
Source: Human Phenotype Ontology gene annotations

Genes with this phenotype in their diseases (2):
- CTSC (cathepsin C): Papillon-Lefevre disease (OMIM:245000)
- GNAS (GNAS complex locus): pseudohypoparathyroidism type 1C (OMIM:612462); pseudohypoparathyroidism type 1A (OMIM:103580); Pseudohypoparathyroidism type 1A (ORPHA:79443, frequent); 1 more

Phenotype: Choroid plexus calcification
The presence of calcium deposition in the choroid plexus.
Identifier: HP:0006960
Synonyms: Calcified choroid plexus
Parent terms: is a Abnormal choroid plexus morphology; is a Intracranial calcification
